PMC9712660-41598 2022 24985 MOESM1 ESM.xlsx-A549 Top 5-28 Common Elements In Esomep DN And Pirfenidone DN
Homo sapiens, Enrichr library Rummagene signatures

Study: PMC9712660
Set type: gene sets mined from supplementary tables of open-access papers
Resource: https://rummagene.com/

Labelled down (31):
ACVR2A, ARAP1, ARMC1, ASPH, CCL4, CCL4L1, CCL4L2, CREB1, DIPK1A, GLI3, GON4L, INKA2, ISLR, ISOC1, KCNAB2, LUM, NCAPD2, NLK, PLEKHG3, PPP2R5E, RAB15, RND3, RSF1, SRD5A1, STYXL1,
SUGP1, TP53I11, UBE2W, WASL, YY1AP1, ZFYVE26
